Organism: Canis lupus familiaris
Source: Gene Ontology annotations
Aspect: biological process
Evidence codes: IBA biological aspect of ancestor; IEA electronic annotation

Genes annotated directly (2):
- TTC39B (tetratricopeptide repeat domain 39B): involved in, IBA; IEA
- TTC39D (tetratricopeptide repeat domain 39D): involved in, IBA; IEA

Genes annotated directly: involved in, IEA (6):
- APOE (apolipoprotein E)
- DGKQ (diacylglycerol kinase theta)
- GNB3 (G protein subunit beta 3)
- ARV1 (ARV1 homolog, fatty acid homeostasis modulator)
- FMO5 (flavin containing dimethylaniline monoxygenase 5)
- EPHX2 (epoxide hydrolase 2)

Further genes annotated to more specific terms (15):
- ABCG4 (ATP binding cassette subfamily G member 4)
- APOA1 (apolipoprotein A1)
- AQP8 (aquaporin 8)
- ERLIN1 (ER lipid raft associated 1)
- ERLIN2 (ER lipid raft associated 2)
- FGF1 (fibroblast growth factor 1)
- GNAI1 (G protein subunit alpha i1)
- LPCAT3 (lysophosphatidylcholine acyltransferase 3)
- MAPK1 (mitogen-activated protein kinase 1)
- MARCHF6 (membrane associated ring-CH-type finger 6)
- MBTPS2 (membrane bound transcription factor peptidase, site 2)
- PAQR3 (progestin and adipoQ receptor family member 3)
- PRKACA (protein kinase cAMP-activated catalytic subunit alpha)
- SCAP (SREBF chaperone)
- STARD4 (StAR related lipid transfer domain containing 4)

GO term: regulation of cholesterol metabolic process
Any process that modulates the rate, frequency, or extent of cholesterol metabolism, the chemical reactions and pathways involving cholesterol, cholest-5-en-3 beta-ol, the principal sterol of vertebrates and the precursor of many steroids, including bile acids and steroid hormones.
Identifier: GO:0090181
Parent terms: is a regulation of steroid metabolic process; is a regulation of small molecule metabolic process
Regulates: regulates cholesterol metabolic process
Child terms with annotated genes: regulation of cholesterol biosynthetic process (14); positive regulation of cholesterol metabolic process (11); negative regulation of cholesterol metabolic process (4)
